Organism: Rattus norvegicus
Source: Rat Genome Database Pathway Ontology annotations
Evidence codes: ISO sequence orthology

Genes annotated directly (3):
- Fh (fumarate hydratase): ISO PMID:17211469
- Sdhb (succinate dehydrogenase complex iron sulfur subunit B): ISO PMID:21771581
- Sdhd (succinate dehydrogenase complex subunit D): ISO PMID:21771581

Pathway: altered citric acid cycle pathway
Defects in components of the citrate cycle have been shown to relate to several types of cancer. For instance, mutations in fumarate hydratase are associated with renal cancer, in succinate dehydrogenase in renal as well as paragangliomas and pheochromocytomas. Mutations in isocitrate dehydrogenase have also been implicated in several types of cancer. Defects in this central metabolic network result in unwanted activation of hypoxia inducible factor whose target genes are involved in angiogenesis, erythropoiesis, glycolysis, among others.
Identifier: PW:0001119
Parent terms: is a citric acid cycle pathway; is a altered energy homeostasis pathway; is a altered energy metabolic pathway
